apical distal dendrite
Homo sapiens, Gene Ontology annotations

Any dendrite in a dendritic tree that emerges near the apical pole of a neuron, and which is farthest away from the neuronal cell body (the soma).

Identifier: GO:0150014
Parent terms: is a apical dendrite; is a distal dendrite
Aspect: cellular component
Evidence codes: ISS sequence or structural similarity

Genes annotated directly (1):
- MAP2 (microtubule associated protein 2): located in, ISS (part of hippocampal pyramidal neuron)
